Organism: Homo sapiens
Source: GTRD 20.06 (part 2 of 8)
Method: at least one ChIP-seq meta-cluster of the factor in the promoter, -1000 to +100 bp from the transcription start site

Bound genes, continued:
ARSK, ARSL, ART4, ARTN, ARV1, ARVCF, ARX, ASAH1, ASAH2B, ASAP1, ASAP2, ASAP3, ASB1, ASB10, ASB13, ASB15-AS1, ASB16-AS1, ASB5, ASB6, ASB7, ASB8, ASB9, ASCC1, ASCC2, ASCC3,
ASCL2, ASF1A, ASF1B, ASGR1, ASGR2, ASH1L, ASH2L, ASIC1, ASIC3, ASIC4, ASL, ASNS, ASNSD1, ASPDH, ASPH, ASPHD1, ASPHD2, ASPM, ASPNAT, ASPSCR1, ASRGL1, ASS1, ASTE1, ASTILCS, ASTL,
ASTN1, ASTN2, ASXL1, ASXL2, ASXL3, ATAD1, ATAD2, ATAD2B, ATAD3A, ATAD3B, ATAD3C, ATAD5, ATAT1, ATCAY, ATE1, ATF1, ATF2, ATF3, ATF4, ATF5, ATF6, ATF6-DT, ATF6B, ATF7, ATF7-NPFF,
ATF7IP, ATF7IP2, ATG10, ATG101, ATG12, ATG13, ATG14, ATG16L1, ATG16L2, ATG2A, ATG2B, ATG3, ATG4A, ATG4B, ATG4C, ATG4D, ATG5, ATG7, ATG9A, ATG9B, ATIC, ATL1, ATL2, ATL3, ATM,
ATMIN, ATN1, ATOH1, ATOH8, ATOSA, ATOSB, ATOX1, ATP10D, ATP11A, ATP11B, ATP11C, ATP13A1, ATP13A2, ATP13A3, ATP13A4, ATP1A1, ATP1A1-AS1, ATP1A3, ATP1B1, ATP1B2, ATP1B3, ATP23, ATP2A1, ATP2A1-AS1, ATP2A2,
ATP2A3, ATP2B1, ATP2B1-AS1, ATP2B2, ATP2B3, ATP2B4, ATP2C1, ATP4A, ATP5F1A, ATP5F1B, ATP5F1C, ATP5F1D, ATP5F1E, ATP5IF1, ATP5MC1, ATP5MC2, ATP5MC3, ATP5ME, ATP5MF, ATP5MF-PTCD1, ATP5MFP1, ATP5MG, ATP5MJ, ATP5MK, ATP5PB,
ATP5PD, ATP5PDP1, ATP5PDP3, ATP5PF, ATP5PO, ATP6AP1, ATP6AP1-DT, ATP6AP2, ATP6V0A1, ATP6V0A2, ATP6V0B, ATP6V0C, ATP6V0CP3, ATP6V0D1, ATP6V0D1-DT, ATP6V0D2, ATP6V0E1, ATP6V0E1P4, ATP6V0E2, ATP6V0E2-AS1, ATP6V1A, ATP6V1B1, ATP6V1B2, ATP6V1C1, ATP6V1C2,
ATP6V1D, ATP6V1E1, ATP6V1E2, ATP6V1F, ATP6V1FP2, ATP6V1G1, ATP6V1G2, ATP6V1G2-DDX39B, ATP6V1H, ATP7A, ATP7B, ATP8A1, ATP8A2, ATP8B1, ATP8B1-AS1, ATP8B2, ATP8B3, ATP8B4, ATP9A, ATP9B, ATPAF1, ATPAF2, ATPSCKMT, ATR, ATRAID,
ATRN, ATRNL1, ATRX, ATXN1, ATXN10, ATXN1L, ATXN2, ATXN2-AS, ATXN2L, ATXN3, ATXN7, ATXN7L1, ATXN7L2, ATXN7L3, ATXN7L3-AS1, ATXN7L3B, AUH, AUNIP, AUP1, AURKA, AURKAIP1, AURKB, AUTS2, AVEN, AVIL,
AVL9, AVPI1, AVPR1B-DT, AVPR2, AXDND1, AXIN1, AXIN2, AXL, AZGP1, AZGP1P1, AZGP1P2, AZI2, AZIN1, AZIN2, AZU1, B2M, B3GALNT1, B3GALNT2, B3GALT1-AS1, B3GALT4, B3GALT5, B3GALT6, B3GALT9, B3GAT1, B3GAT2,
B3GAT3, B3GLCT, B3GNT2, B3GNT3, B3GNT4, B3GNT5, B3GNT7, B3GNT8, B4GALNT1, B4GALNT2, B4GALT1, B4GALT1-AS1, B4GALT2, B4GALT3, B4GALT4, B4GALT5, B4GALT6, B4GALT7, B4GAT1, B4GAT1-DT, B9D1, B9D2, BAAT, BABAM1, BABAM2,
BACC1, BACE1, BACH2, BAD, BAG1, BAG2, BAG3, BAG4, BAG5, BAG6, BAHCC1, BAHD1, BAIAP2, BAIAP2-DT, BAIAP2L1, BAIAP2L2, BAIAP3, BAK1, BAMBI, BANF1, BANF2, BANK1, BANP, BAP1, BARD1,
BARHL1, BASP1, BASP1-AS1, BATF, BATF2, BATF3, BAX, BAZ1A, BAZ1A-AS1, BAZ1B, BAZ2A, BAZ2B, BAZ2B-AS1, BBC3, BBIP1, BBLN, BBOF1, BBOX1, BBOX1-AS1, BBS1, BBS10, BBS12, BBS2, BBS4, BBS5,
BBS7, BBS7-DT, BBS9, BBX, BCAM, BCAN, BCAN-AS2, BCAP29, BCAP31, BCAR1, BCAR3, BCAS2, BCAS3, BCAS4, BCAT1, BCAT2, BCCIP, BCDIN3D, BCDIN3D-AS1, BCHE, BCKDHA, BCKDHB, BCKDK, BCL10, BCL11A,
BCL11B, BCL2, BCL2A1, BCL2L1, BCL2L11, BCL2L12, BCL2L13, BCL2L14, BCL2L15, BCL2L2, BCL2L2-PABPN1, BCL3, BCL6, BCL6B, BCL7A, BCL7B, BCL7C, BCL9, BCL9L, BCLAF1, BCO2, BCOR, BCORL1, BCR, BCRP2,
BCRP4, BCRP7, BCRP8, BCS1L, BCYRN1, BDH1, BDH2, BDNF, BDNF-AS, BDP1, BECN1, BEGAIN, BEND3, BEND5, BEND6, BEST1, BEST2, BEST3, BET1, BET1L, BEX1, BEX2, BEX3, BEX4, BFAR,
BFSP1, BFSP2, BHLHA15, BHLHE23, BHLHE40, BHLHE40-AS1, BHLHE41, BHMT, BHMT2, BICC1, BICD1, BICD1-AS1, BICD2, BICDL1, BICDL2, BICRA, BICRA-AS2, BICRAL, BID, BIN1, BIN2, BIN3, BIRC2, BIRC3, BIRC5,
BIRC6, BIRC7, BISPR, BIVM, BKGD, BLACAT1, BLCAP, BLM, BLMH, BLNK, BLOC1S1, BLOC1S2, BLOC1S3, BLOC1S4, BLOC1S5, BLOC1S5-TXNDC5, BLOC1S6, BLTP1, BLTP2, BLTP3A, BLTP3B, BLTP3B-DT, BLVRA, BLVRB, BLZF1,
BMAL1, BMAL2, BMERB1, BMF, BMI1, BMP1, BMP2K, BMP2K-DT, BMP4, BMP6, BMP7, BMP8A, BMP8B, BMPER, BMPR1A, BMPR1B, BMPR2, BMS1, BMS1P1, BMS1P4, BMS1P4-AGAP5, BNC2, BNC2-AS1, BNIP1, BNIP2,
BNIP3, BNIP3L, BOC, BOD1, BOD1L1, BOK, BOLA1, BOLA3, BOLA3-DT, BOP1, BORA, BORCS5, BORCS7, BORCS8, BPGM, BPHL, BPIFA3, BPIFA4P, BPIFB2, BPIFB9P, BPIFC, BPNT1, BPNT2, BPTF, BRAF,
BRAP, BRAT1, BRCA1, BRCA2, BRCC3, BRD1, BRD10, BRD2, BRD3, BRD3OS, BRD4, BRD7, BRD8, BRD9, BRD9P1, BRF1, BRF2, BRI3, BRI3BP, BRICD5, BRINP1, BRINP2, BRINP3, BRINP3-DT, BRIP1,
BRIX1, BRK1, BRME1, BRMS1, BRMS1L, BROX, BRPF1, BRPF3, BRSK1, BRSK2, BRWD1, BRWD1P3, BRWD3, BSCL2, BSDC1, BSG, BSN, BSN-DT, BST1, BST2, BSX, BTAF1, BTBD1, BTBD10, BTBD16,
BTBD17, BTBD19, BTBD2, BTBD3, BTBD6, BTBD7, BTBD8, BTBD9, BTC, BTD, BTF3, BTF3L4, BTG1, BTG2, BTG2-DT, BTG3, BTG3-AS1, BTG4, BTK, BTLA, BTN1A1, BTN2A1, BTN2A2, BTN2A3P, BTN3A1,
BTN3A2, BTNL12P, BTNL8, BTNL9, BTRC, BUB1, BUB1B, BUB3, BUD13, BUD13-DT, BUD23, BUD31, BUD31P1, BX255925.1, BX284668.6, BX323046.1, BX539320.1, BX640514.1, BYSL, BZW1, BZW1-AS1, BZW2, C10orf105, C10orf143, C10orf53,
C10orf71, C10orf88, C10orf88B, C10orf90, C10orf95-AS1, C11orf21, C11orf24, C11orf52, C11orf58, C11orf65, C11orf68, C11orf71, C11orf91, C11orf96, C11orf97, C11orf98, C12orf42, C12orf43, C12orf56, C12orf57, C12orf60, C12orf75, C12orf76, C14orf119, C14orf132,
C14orf180, C14orf39, C14orf93, C15orf40, C15orf61, C15orf62, C16orf46, C16orf54, C16orf86, C16orf95, C16orf95-DT, C16orf96, C17orf100, C17orf113, C17orf114, C17orf58, C17orf67, C17orf75, C18orf32, C18orf54, C19orf12, C19orf25, C19orf33, C19orf38, C19orf44,
C19orf47, C19orf48P, C19orf53, C19orf73, C19orf81, C1D, C1GALT1, C1GALT1C1, C1GALT1C1L, C1orf105, C1orf116, C1orf122, C1orf159, C1orf167, C1orf174, C1orf185, C1orf198, C1orf21, C1orf21-DT, C1orf216, C1orf220, C1orf35, C1orf50, C1orf52, C1orf53,
C1orf54, C1orf56, C1orf74, C1orf94, C1QBP, C1QL4, C1QTNF1, C1QTNF2, C1QTNF3, C1QTNF4, C1QTNF6, C1QTNF9, C1R, C1RL, C1RL-AS1, C1S, C2, C20orf141, C20orf203, C20orf204, C20orf96, C21orf58, C21orf91, C22orf23, C22orf31,
C22orf39, C22orf42, C22orf46P, C2CD2, C2CD2L, C2CD3, C2CD4A, C2CD4B, C2CD4C, C2CD5, C2orf15, C2orf42, C2orf48, C2orf68, C2orf69, C2orf72, C2orf76, C2orf80, C2orf92, C3, C3AR1, C3orf18, C3orf36, C3orf38, C3orf49,
C3orf52, C3orf62, C3orf70, C3orf80, C3orf85, C3orf86P, C3P1, C4BPA, C4BPB, C4orf33, C4orf36, C4orf46, C4orf51, C5, C5AR1, C5AR2, C5orf15, C5orf22, C5orf24, C5orf34, C5orf46, C5orf47, C5orf63, C6, C6orf120,
C6orf132, C6orf136, C6orf141, C6orf47, C6orf52, C6orf58, C6orf62, C6orf89, C7, C7orf25, C7orf57, C8A, C8B, C8G, C8orf33, C8orf34, C8orf44, C8orf48, C8orf58, C8orf74, C8orf76, C8orf82, C8orf88, C8orf90, C9,
C9orf163, C9orf40, C9orf43, C9orf47, C9orf72, C9orf78, C9orf85, CA1, CA10, CA11, CA12, CA13, CA14, CA15P1, CA2, CA3, CA4, CA5BP1, CA8, CAAP1, CAB39, CAB39L, CABCOCO1, CABIN1, CABLES1,
CABLES2, CABP1, CABP1-DT, CABP4, CABP7, CABP7-DT, CABYR, CACFD1, CACHD1, CACNA1A, CACNA1B, CACNA1B-AS2, CACNA1D, CACNA1E, CACNA1H, CACNA2D1, CACNA2D2, CACNA2D3, CACNA2D4, CACNB1, CACNB2, CACNB3, CACNB4, CACNG2, CACNG3,
CACNG4, CACNG6, CACNG7, CACNG8, CACTIN, CACTIN-AS1, CACUL1, CACYBP, CAD, CADM1, CADM2, CADM4, CADPS, CADPS2, CAGE1, CALB1, CALB2, CALCB, CALCOCO1, CALCOCO2, CALCRL, CALD1, CALHM2, CALHM5, CALHM6,
CALM1, CALM2, CALM3, CALR, CALR3, CALU, CAMK1, CAMK1D, CAMK1G, CAMK2A, CAMK2B, CAMK2D, CAMK2G, CAMK2N1, CAMK2N2, CAMK4, CAMKK2, CAMKMT, CAMKV, CAMLG, CAMSAP1, CAMSAP2, CAMSAP3, CAMTA1, CAMTA2,
CAND1, CAND2, CANT1, CANX, CAP1, CAP1P2, CAP2, CAPG, CAPN1, CAPN1-AS1, CAPN10, CAPN10-DT, CAPN12, CAPN13, CAPN14, CAPN15, CAPN2, CAPN5, CAPN6, CAPN7, CAPN8, CAPN9, CAPN9-AS1, CAPNS1, CAPRIN1,
CAPRIN2, CAPS2, CAPZA1, CAPZA2, CAPZB, CARD10, CARD14, CARD16, CARD19, CARD8, CARD8-AS1, CARD9, CARF, CARHSP1, CARHSP1-DT, CARM1, CARMIL1, CARMIL2, CARMIL3, CARNMT1, CARS1, CARS2, CARTPT, CASC11, CASC18,
CASC2, CASC3, CASD1, CASK, CASKIN1, CASKIN2, CASP10, CASP2, CASP3, CASP4, CASP6, CASP7, CASP8, CASP8AP2, CASP9, CASS4, CAST, CASTOR1, CASTOR3P, CASZ1, CAT, CATIP, CATIP-AS1, CATSPER1, CATSPER2,
CATSPER2P1, CATSPER4, CATSPERD, CATSPERE, CATSPERG, CATSPERQ, CATSPERZ, CAV1, CAV2, CAV2-DT, CAVIN1, CBFA2T2, CBFA2T3, CBFB, CBL, CBLB, CBLC, CBLL1, CBLL1-AS1, CBLN1, CBLN2, CBLN3, CBR1, CBR3-AS1, CBR4,
CBX1, CBX2, CBX3, CBX3P2, CBX4, CBX5, CBX6, CBX7, CBX8, CBY1, CBY2, CC2D1B, CC2D2A, CC2D2B, CCAR1, CCAR2, CCDC102A, CCDC102B, CCDC106, CCDC107, CCDC110, CCDC112, CCDC116, CCDC117, CCDC12,
CCDC120, CCDC121, CCDC122, CCDC124, CCDC125, CCDC126, CCDC127, CCDC13, CCDC134, CCDC136, CCDC137, CCDC137P1, CCDC138, CCDC14, CCDC141, CCDC142, CCDC144A, CCDC144CP, CCDC144NL, CCDC146, CCDC148, CCDC149, CCDC15, CCDC150, CCDC154,
CCDC157, CCDC158, CCDC159, CCDC162P, CCDC163, CCDC167, CCDC17, CCDC171, CCDC174, CCDC175, CCDC177, CCDC178, CCDC18, CCDC181, CCDC183, CCDC184, CCDC186, CCDC191, CCDC192, CCDC194, CCDC196, CCDC198, CCDC22, CCDC24, CCDC25,
CCDC27, CCDC28A, CCDC28A-AS1, CCDC28B, CCDC3, CCDC30, CCDC32, CCDC33, CCDC33-AS1, CCDC34, CCDC39-AS1, CCDC40, CCDC42, CCDC43, CCDC47, CCDC50, CCDC51, CCDC57, CCDC59, CCDC6, CCDC61, CCDC63, CCDC66, CCDC69, CCDC7,
CCDC71, CCDC71L, CCDC74B, CCDC77, CCDC78, CCDC8, CCDC80, CCDC81, CCDC82, CCDC83, CCDC85A, CCDC85C, CCDC86, CCDC86P2, CCDC87, CCDC88A, CCDC88B, CCDC88C, CCDC88C-DT, CCDC9, CCDC90B, CCDC91, CCDC92, CCDC92B, CCDC93,
CCDC97, CCDC9B, CCER2, CCHCR1, CCK, CCKAR, CCKBR, CCL15, CCL16, CCL17, CCL2, CCL20, CCL22, CCL24, CCL27, CCL3-AS1, CCL4, CCM2, CCM2L, CCN1, CCN2, CCN5, CCNA2, CCNB1, CCNB1IP1,
CCNB2, CCNB3, CCNC, CCND1, CCND2, CCND3, CCNDBP1, CCNE1, CCNE2, CCNF, CCNG1, CCNG2, CCNH, CCNI, CCNI2, CCNJ, CCNJL, CCNK, CCNL1, CCNL2, CCNO, CCNO-DT, CCNT1, CCNT2, CCNY,
CCNYL1, CCNYL2, CCNYL7, CCP110, CCPG1, CCR1, CCR10, CCR5AS, CCR7, CCRL2, CCS, CCSAP, CCSER1, CCSER2, CCT2, CCT3, CCT4, CCT5, CCT6A, CCT6B, CCT6P1, CCT6P3, CCT7, CCT8, CCZ1,
CCZ1B, CCZ1P1, CD101, CD101-AS1, CD109, CD109-AS1, CD151, CD160, CD163L1, CD164, CD19, CD1D, CD200, CD207, CD22, CD226, CD24, CD247, CD27-AS1, CD274, CD276, CD28, CD2AP, CD2BP2, CD300LG,
CD302, CD320, CD34, CD36, CD37, CD4, CD40, CD44, CD46, CD46P1, CD47, CD52, CD53, CD55, CD58, CD59, CD6, CD63, CD63-AS1, CD68, CD70, CD72, CD74, CD79A, CD79B,
CD80, CD81, CD81-AS1, CD82, CD83, CD84, CD86, CD8A, CD9, CD99, CD99L2, CD99P1, CDADC1, CDAN1, CDC123, CDC14A, CDC14B, CDC16, CDC20, CDC20-DT, CDC20B, CDC23, CDC25A, CDC25B, CDC25C,
CDC26, CDC27, CDC34, CDC37, CDC37L1, CDC37L1-DT, CDC40, CDC42, CDC42BPA, CDC42BPB, CDC42BPG, CDC42EP1, CDC42EP2, CDC42EP3, CDC42EP4, CDC42EP5, CDC42P1, CDC42SE1, CDC42SE2, CDC45, CDC50A, CDC5L, CDC6, CDC7, CDC73,
CDCA2, CDCA3, CDCA4, CDCA5, CDCA7, CDCA7L, CDCA8, CDH1, CDH10, CDH11, CDH12, CDH13-AS2, CDH17, CDH2, CDH22, CDH23, CDH24, CDH4, CDH4-AS1, CDH6, CDH8, CDHR1, CDHR2, CDHR3, CDIN1,
CDIP1, CDIPT, CDIPTOSP, CDK1, CDK10, CDK11A, CDK11B, CDK12, CDK13, CDK14, CDK15, CDK16, CDK17, CDK18, CDK19, CDK2, CDK20, CDK2AP1, CDK2AP2, CDK4, CDK5, CDK5R1, CDK5R2, CDK5RAP1, CDK5RAP2,
CDK5RAP3, CDK6, CDK6-AS1, CDK7, CDK8, CDK8P1, CDK9, CDKAL1, CDKL1, CDKL2, CDKL3, CDKL4, CDKL5, CDKN1A, CDKN1B, CDKN1C, CDKN2A, CDKN2AIP, CDKN2B, CDKN2C, CDKN2D, CDKN3, CDNF, CDO1, CDON,
CDPF1, CDR2, CDR2-DT, CDR2L, CDRT15P3, CDS1, CDS2, CDT1, CDV3, CDX2, CDYL, CDYL-AS1, CDYL2, CEACAM1, CEACAM16-AS1, CEACAM18, CEACAM19, CEACAM21, CEACAM7, CEBPA, CEBPA-DT, CEBPB, CEBPB-AS1, CEBPD, CEBPG,
CEBPZ, CEBPZOS, CECR2, CECR3, CELA2A, CELA2B, CELF1, CELF2, CELF2-AS2, CELF3, CELF4, CELF6, CELSR1, CELSR2, CELSR3, CEMIP, CEMIP2, CEMP1, CENATAC, CENPA, CENPB, CENPBD1P, CENPC, CENPE, CENPF,
CENPH, CENPI, CENPK, CENPL, CENPM, CENPN, CENPO, CENPP, CENPQ, CENPS, CENPS-CORT, CENPT, CENPU, CENPV, CENPW, CENPX, CEP104, CEP112, CEP120, CEP126, CEP128, CEP131, CEP135, CEP15, CEP152,
CEP162, CEP164, CEP164P1, CEP170, CEP19, CEP192, CEP192P1, CEP20, CEP250, CEP290, CEP295, CEP350, CEP41, CEP43, CEP44, CEP55, CEP57, CEP57L1, CEP63, CEP68, CEP70, CEP72, CEP76, CEP78, CEP83,
CEP83-DT, CEP85, CEP85L, CEP89, CEP95, CEP97, CEPT1, CER1, CERCAM, CERK, CERKL, CERS1, CERS2, CERS4, CERS5, CERS6, CERT1, CES1, CES2, CES3, CES4A, CES5A, CETN1, CETN2, CETN3,
CETN3-AS1, CFAP119, CFAP126, CFAP144, CFAP161, CFAP184, CFAP20, CFAP206, CFAP20DC, CFAP20DC-AS1, CFAP210, CFAP221, CFAP251, CFAP263, CFAP276, CFAP298, CFAP298-TCP10L, CFAP299, CFAP300, CFAP36, CFAP410, CFAP418, CFAP418-AS1, CFAP43, CFAP46,
CFAP52, CFAP53, CFAP54, CFAP57, CFAP58, CFAP58-DT, CFAP61, CFAP65, CFAP65-AS1, CFAP68, CFAP69, CFAP69P1, CFAP70, CFAP73, CFAP74, CFAP90, CFAP92, CFAP96, CFAP97, CFAP97P1, CFAP99, CFB, CFDP1, CFH, CFHR3,
CFHR4, CFHR5, CFL1, CFL1P1, CFL1P8, CFL2, CFLAR, CFLAR-AS1, CFTR, CGAS, CGB1, CGB2, CGB7, CGGBP1, CGN, CGNL1, CGREF1, CGRRF1, CHAC1, CHAC2, CHAF1A, CHAF1B, CHAMP1, CHAT, CHCHD1,
CHCHD10, CHCHD2, CHCHD2P1, CHCHD3, CHCHD4, CHCHD5, CHCHD6, CHCHD7, CHCT1, CHD1, CHD1L, CHD2, CHD3, CHD4, CHD5, CHD6, CHD7, CHD8, CHD9, CHD9NB, CHDH, CHEK1, CHEK2, CHERP, CHFR,
CHGA, CHGB, CHI3L2, CHIA, CHIC1, CHIC2, CHID1, CHILL1, CHIT1, CHKA, CHKB, CHKB-CPT1B, CHKB-DT, CHL1, CHL1-AS1, CHLSN, CHM, CHML, CHMP1A, CHMP1B, CHMP2A, CHMP2B, CHMP3, CHMP4A, CHMP4B,
CHMP4C, CHMP5, CHMP6, CHMP7, CHN1, CHN2, CHORDC1, CHP1, CHPF, CHPF2, CHPT1, CHRAC1, CHRDL2, CHRM1-AS1, CHRM3, CHRM4, CHRM5, CHRNA2, CHRNA3, CHRNA4, CHRNA5, CHRNA7, CHRNB1, CHRNB2, CHRNB4,
CHROMR, CHST1, CHST10, CHST11, CHST12, CHST13, CHST14, CHST15, CHST2, CHST3, CHST8, CHSY1, CHTF18, CHTF8, CHTOP, CHUK, CHURC1, CHURC1-FNTB, CIAO1, CIAO2A, CIAO2B, CIAO3, CIAPIN1, CIART, CIB1,
CIB2, CIB4, CIBAR1, CIBAR1-DT, CIC, CIDEB, CIDEC, CIDECP1, CIITA, CILK1, CILP, CIMAP1A, CIMAP1B, CIMAP1C, CIMAP3, CIMIP2A, CIMIP2C, CIMIP4, CIMIP5, CIMIP6, CINP, CIP2A, CIPC, CIRBP, CIRBP-AS1,
CIRSR, CISD1, CISD2, CISD3, CISH, CIT, CITED2, CITED4, CIZ1, CKAP2, CKAP2-DT, CKAP2L, CKAP4, CKAP5, CKB, CKLF, CKLF-CMTM1, CKMT2, CKMT2-AS1, CKS1B, CKS2, CLASP1, CLASP2, CLASRP, CLBA1,
CLCC1, CLCF1, CLCN1, CLCN2, CLCN3, CLCN4, CLCN5, CLCN6, CLCN7, CLCNKA, CLDN1, CLDN11, CLDN12, CLDN14, CLDN14-AS1, CLDN16, CLDN2, CLDN23, CLDN3, CLDN34, CLDN4, CLDN6, CLDN7, CLDND1, CLDND1-AS1,
CLDND2, CLEC16A, CLEC17A, CLEC1A, CLEC20A, CLEC2B, CLEC2D, CLEC3B, CLEC4G, CLEC4OP, CLECL1P, CLGN, CLHC1, CLIC1, CLIC3, CLIC4, CLIC5, CLINT1, CLIP1, CLIP2, CLIP4, CLK1, CLK2, CLK3, CLK4,
CLMN, CLMP, CLN3, CLN5, CLN6, CLN8, CLN8-AS1, CLNK, CLNS1A, CLOCK, CLP1, CLPB, CLPP, CLPSL1, CLPTM1, CLPTM1L, CLPX, CLRN1, CLSPN, CLSTN1, CLSTN3, CLTA, CLTB, CLTC, CLTCL1,
CLU, CLUH, CLUHP3, CLUL1, CLVS1, CLVS2, CLYBL, CMA1, CMAHP, CMAS, CMBL, CMC1, CMC2, CMC4, CMIP, CMPK1, CMPK1P2, CMPK2, CMTM3, CMTM4, CMTM5, CMTM6, CMTM7, CMTM8, CMTR1,
CMTR2, CNBD2, CNBP, CNDP2, CNEP1R1, CNGA1, CNGA3, CNGA4, CNIH1, CNIH2, CNIH3, CNIH3-AS2, CNIH4, CNKSR1, CNKSR2, CNKSR3, CNN1, CNN2, CNN3, CNNM1, CNNM2, CNNM3, CNNM4, CNOT1, CNOT10,
CNOT11, CNOT12, CNOT2, CNOT3, CNOT4, CNOT6, CNOT6L, CNOT7, CNOT8, CNOT9, CNP, CNPPD1, CNPY1, CNPY2, CNPY3, CNPY4, CNR1, CNRIP1, CNST, CNTD1, CNTLN, CNTN1, CNTN2, CNTN4, CNTN5,
CNTN6, CNTNAP2, CNTNAP5, CNTNAP5-DT, CNTRL, CNTROB, COA1, COA3, COA4, COA5, COA6, COA6-AS1, COA7, COA8, COASY, COBL, COBLL1, COCH, COG1, COG2, COG3, COG4, COG5, COG6, COG7,
COG8, COIL, COL11A2, COL14A1, COL16A1, COL18A1, COL19A1, COL1A1, COL1A2, COL20A1, COL23A1, COL25A1, COL26A1, COL27A1, COL2A1, COL3A1, COL4A2, COL4A2-AS1, COL4A3, COL4A4, COL5A1, COL5A2, COL5A3, COL6A1, COL6A2,
COL6A3, COL6A4P1, COL7A1, COL8A1, COL8A2, COL9A1, COL9A2, COL9A3, COLCA1, COLEC10, COLEC11, COLGALT1, COLQ, COMMD1, COMMD10, COMMD2, COMMD3, COMMD3-BMI1, COMMD4, COMMD5, COMMD5P1, COMMD6, COMMD7, COMMD8, COMMD9,
COMT, COMTD1, COP1, COP1P1, COPA, COPB1, COPB2, COPB2-DT, COPE, COPG1, COPG2, COPRS, COPS2, COPS3, COPS4, COPS5, COPS6, COPS7A, COPS7B, COPS8, COPS8-DT, COPS9, COPZ1, COQ10A, COQ10B,
COQ2, COQ3, COQ4, COQ5, COQ6, COQ7, COQ7-DT, COQ8A, COQ8B, COQ9, CORO1A, CORO1B, CORO1C, CORO2A, CORO2B, CORO6, CORO7, CORO7-PAM16, COSMOC, COTL1, COX10, COX10-DT, COX11, COX14, COX15,
COX16, COX17, COX18, COX19, COX20, COX4I1, COX5A, COX5B, COX6A1, COX6B1, COX6C, COX6CP5, COX6CP7, COX6CP8, COX7A1, COX7A2, COX7A2L, COX7B, COX7C, COX7CP3, COX8A, COXFA4, COXFA4L2, COXFA4L3, CP,
CPA4, CPA5, CPAMD8, CPAP, CPB2, CPB2-AS1, CPD, CPE, CPEB1, CPEB1-AS1, CPEB2, CPEB2-DT, CPEB3, CPEB4, CPED1, CPLANE1, CPLANE2, CPLX1, CPLX2, CPLX3, CPM, CPN1, CPNE1, CPNE2, CPNE3,
CPNE4, CPNE6, CPNE7, CPNE8, CPNE9, CPOX, CPPED1, CPQ, CPS1, CPSF1, CPSF1P2, CPSF2, CPSF3, CPSF4, CPSF6, CPSF7, CPT1A, CPT1B, CPT1C, CPT2, CPTP, CPVL, CR1L, CR2, CR848007.1,
CRABP1, CRABP2, CRACD, CRACDL, CRACR2A, CRACR2B, CRADD, CRAMP1, CRAT, CRB2, CRB3, CRBN, CRCP, CREB1, CREB3, CREB3L1, CREB3L2, CREB3L3, CREB3L4, CREB5, CREBBP, CREBL2, CREBRF, CREBZF, CREG1,
CREG2, CRELD1, CRELD2, CREM, CRH, CRHR1, CRIM1, CRIM1-DT, CRIP1, CRIP1P3, CRIP2, CRIPT, CRIPTO, CRIPTO3, CRISP1, CRISPLD1, CRISPLD2, CRK, CRKL, CRLF1, CRLF2, CRLF3, CRLS1, CRMP1, CRNKL1,
CROCC, CROCCP2, CROCCP3, CROT, CRP, CRPPA, CRPPA-AS1, CRTAM, CRTAP, CRTC1, CRTC2, CRTC3, CRTC3-AS1, CRY1, CRY2, CRYAB, CRYBA2, CRYBB2P1, CRYBG1, CRYBG2, CRYBG3, CRYGC, CRYGEP, CRYGN, CRYGS,
CRYM, CRYZ, CRYZL1, CRYZL2P, CRYZL2P-SEC16B, CS, CSAD, CSAG1, CSAG4, CSDC2, CSDE1, CSE1L, CSE1L-DT, CSF1, CSF2RA, CSF2RB, CSF3, CSGALNACT1, CSGALNACT2, CSGALNACT2-DT, CSHL1, CSK, CSKMT, CSMD1, CSMD2,
CSMD3, CSNK1A1, CSNK1D, CSNK1E, CSNK1G1, CSNK1G2, CSNK1G3, CSNK2A1, CSNK2A2, CSNK2B, CSPG4, CSPG5, CSPP1, CSRNP1, CSRNP2, CSRNP3, CSRP1, CSRP1-AS1, CSRP2, CST3, CST6, CST9, CSTB, CSTF1, CSTF2,
CSTF2T, CSTF3, CSTF3-DT, CSTPP1, CT62, CT66, CT75, CTB-30L5.1, CTBP1, CTBP1-DT, CTBP2, CTBS, CTC1, CTCF, CTCFL, CTDNEP1, CTDP1, CTDP1-DT, CTDSP1, CTDSP2, CTDSPL, CTDSPL2, CTH, CTHRC1, CTIF,
CTNNA1, CTNNA1-AS1, CTNNA2, CTNNA3, CTNNAL1, CTNNB1, CTNNBIP1, CTNNBL1, CTNND1, CTNND2, CTNS, CTPS1, CTPS2, CTR9, CTRL, CTSA, CTSB, CTSC, CTSD, CTSF, CTSH, CTSK, CTSL, CTSO, CTSS,
CTSV, CTSZ, CTTN, CTTNBP2, CTTNBP2NL, CTU1, CTU2, CTXN1, CTXN2, CTXN3, CU104787.1, CUEDC1, CUEDC2, CUL1, CUL2, CUL3, CUL4A, CUL4B, CUL5, CUL7, CUL9, CUTA, CUTALP, CUTC, CUX1,
CUX2, CWC15, CWC22, CWC25, CWC27, CWF19L1, CWF19L2, CX3CL1, CXADR, CXCL1, CXCL12, CXCL16, CXCL17, CXCL2, CXCL3, CXCL8, CXCR3, CXCR4, CXorf38, CXorf58, CXXC1, CXXC4, CXXC4-AS1, CXXC5, CXXC5-AS1,
CYB561, CYB561A3, CYB561D1, CYB561D2, CYB5A, CYB5B, CYB5D1, CYB5D2, CYB5R1, CYB5R2, CYB5R3, CYB5R4, CYB5R5, CYBA, CYBB, CYBC1, CYBRD1, CYC1, CYCS, CYFIP1, CYFIP2, CYGB, CYLD, CYLD-AS1, CYP19A1,
CYP1A1, CYP1B1, CYP1B1-AS1, CYP20A1, CYP24A1, CYP26A1, CYP27A1, CYP27C1, CYP2A6, CYP2AB1P, CYP2B6, CYP2C18, CYP2C23P, CYP2C8, CYP2C9, CYP2D6, CYP2E1, CYP2J2, CYP2R1, CYP2S1, CYP2T1P, CYP2U1-AS1, CYP39A1, CYP3A4, CYP3A43,
CYP3A5, CYP46A1, CYP4A11, CYP4B1, CYP4F11, CYP4F12, CYP4F2, CYP4F3, CYP4F8, CYP4V2, CYP51A1, CYP51A1-AS1, CYP7B1, CYP8B1, CYREN, CYRIB, CYS1, CYSLTR2, CYSRT1, CYSTM1, CYTH1, CYTH2, CYTH3, CYTH4, CZIB,
CZIB-DT, D2HGDH, DAAM1, DAB1, DAB1-AS1, DAB2, DAB2IP, DACH2, DACT1, DACT3, DACT3-AS1, DAD1, DAG1, DAGLA, DAGLB, DALRD3, DANCR, DAND5, DANT2, DAO, DAP, DAP-DT, DAP3, DAPK1, DAPK2,
DAPK3, DAPP1, DARS1, DARS1-AS1, DARS2, DAXX, DAZAP1, DAZAP2, DBF4, DBF4B, DBI, DBIL5P, DBN1, DBNDD1, DBNDD2, DBNL, DBP, DBR1, DBT, DBX1, DCAF1, DCAF10, DCAF11, DCAF12, DCAF13,
DCAF15, DCAF16, DCAF17, DCAF4, DCAF5, DCAF6, DCAF7, DCAF8, DCAKD, DCANP1, DCBLD1, DCBLD2, DCC, DCDC1, DCDC2B, DCHS1, DCHS2, DCK, DCLK1, DCLK2, DCLK3, DCLRE1A, DCLRE1B, DCLRE1C, DCP1A,
DCP1B, DCP2, DCPH1, DCTD, DCTN1, DCTN1-AS1, DCTN2, DCTN3, DCTN4, DCTN5, DCTN6, DCTN6-DT, DCTPP1, DCUN1D1, DCUN1D2, DCUN1D3, DCUN1D4, DCUN1D5, DCX, DCXR, DCXR-DT, DDA1, DDAH1, DDAH2, DDB1,
DDB2, DDC, DDC-AS1, DDHD1, DDHD1-DT, DDHD2, DDI2, DDIAS, DDIT3, DDIT4, DDIT4-AS1, DDN-AS1, DDOST, DDR1, DDR2, DDRGK1, DDX1, DDX10, DDX11, DDX11-AS1, DDX11L10, DDX11L2, DDX11L5, DDX12B, DDX17,
DDX18, DDX19A, DDX19A-DT, DDX19B, DDX20, DDX21, DDX23, DDX24, DDX25, DDX27, DDX28, DDX31, DDX39A, DDX39B, DDX39B-AS1, DDX39BP2, DDX3P2, DDX3X, DDX3Y, DDX4, DDX41, DDX42, DDX43, DDX46, DDX47,
DDX49, DDX5, DDX50, DDX51, DDX52, DDX54, DDX55, DDX56, DDX59, DDX59-AS1, DDX6, DDX60, DDX60L, DEAF1, DECR1, DECR2, DEDD, DEDD2, DEF6, DEF8, DEFA1B, DEFB1, DEFB112, DEFB118, DEFB132,
DEGS1, DEGS2, DEK, DELE1, DELEC1, DEMA1, DENND10, DENND11, DENND1A, DENND1B, DENND1C, DENND2A, DENND2B, DENND2C, DENND2D, DENND3, DENND3-AS1, DENND4A, DENND4B, DENND4C, DENND5A, DENND5B, DENND5B-AS1, DENND6A, DENND6A-DT,
DENND6B, DENR, DEPDC1, DEPDC1-AS1, DEPDC1B, DEPDC4, DEPDC5, DEPDC7, DEPP1, DEPTOR, DERA, DERL1, DERL2, DERL3, DES, DESI1, DESI2, DET1, DEUP1, DEXI, DFFA, DFFB, DGAT1, DGAT2, DGAT2-DT,
DGCR11, DGCR2, DGCR5-1, DGCR6L, DGCR8, DGKA, DGKB, DGKD, DGKE, DGKG, DGKH, DGKI, DGKQ, DGKZ, DGLUCY, DGUOK, DGUOK-AS1, DHCR24, DHCR7, DHCR7-DT, DHDDS, DHDH, DHFR, DHFR2, DHH,
DHH-AS1, DHODH, DHPS, DHRS1, DHRS11, DHRS12, DHRS13, DHRS2, DHRS3, DHRS4, DHRS4-AS1, DHRS4L1, DHRS4L2, DHRS7, DHRS7B, DHRS9, DHTKD1, DHX15, DHX16, DHX29, DHX30, DHX32, DHX33, DHX34, DHX35,
DHX36, DHX37, DHX38, DHX40, DHX57, DHX58, DHX8, DHX9, DIABLO, DIAPH1, DIAPH1-AS1, DIAPH2, DIAPH2-AS1, DIAPH3, DICER1, DICER1-AS1, DIDO1, DIMT1, DIMT1P1, DIO1, DIO2, DIP2A, DIP2B, DIP2C, DIP2C-AS1,
DIPK1A, DIPK1B, DIPK2A, DIRAS1, DIRAS2, DIRAS3, DIRC3, DIS3, DIS3L, DIS3L-AS1, DIS3L2, DISC1, DISC1-IT1, DISP1, DISP2, DISP3, DIXDC1, DKC1, DKFZP434A062, DKK1, DKK2, DKK2-AS2, DKK3, DKKL1, DLAT,
DLC1, DLD, DLEU2, DLG1, DLG1-AS1, DLG2, DLG3, DLG4, DLGAP1, DLGAP1-AS6, DLGAP3, DLGAP4, DLGAP4-AS1, DLGAP5, DLK1, DLK2, DLL1, DLL3, DLL4, DLST, DLX1, DLX2, DLX2-DT, DLX3, DLX4,
DLX5, DLX6, DMAC1, DMAC2, DMAC2L, DMAP1, DMBX1, DMC1, DMD, DMGDH, DMKN, DMPK, DMRTA1, DMTF1, DMTF1-AS1, DMTN, DMWD, DMXL1, DMXL2, DNA2, DNAAF1, DNAAF10, DNAAF11, DNAAF19, DNAAF3,
DNAAF3-AS1, DNAAF4, DNAAF4-CCPG1, DNAAF5, DNAAF6, DNAAF8, DNAAF9, DNAH10, DNAH11, DNAH12, DNAH14, DNAH17, DNAH2, DNAH3, DNAH5, DNAH6, DNAH7, DNAH8, DNAI1, DNAI4, DNAI7, DNAJA1, DNAJA2, DNAJA2-DT, DNAJA3,
DNAJA4, DNAJB1, DNAJB11, DNAJB12, DNAJB13, DNAJB14, DNAJB2, DNAJB4, DNAJB5, DNAJB5-DT, DNAJB6, DNAJB9, DNAJC1, DNAJC10, DNAJC11, DNAJC12, DNAJC13, DNAJC14, DNAJC16, DNAJC17, DNAJC18, DNAJC19, DNAJC2, DNAJC21, DNAJC22,
DNAJC24, DNAJC25, DNAJC25-GNG10, DNAJC27, DNAJC27-AS1, DNAJC28, DNAJC3, DNAJC3-DT, DNAJC30, DNAJC4, DNAJC5, DNAJC6, DNAJC7, DNAJC8, DNAJC9, DNAJC9-AS1, DNAL1, DNAL4, DNALI1, DNASE1, DNASE1L1, DNASE1L2, DNASE2, DNASE2B, DNER,
DNHD1, DNLZ, DNM1, DNM1L, DNM2, DNM3, DNMBP, DNMBP-AS1, DNMT1, DNMT3A, DNMT3B, DNPEP, DNPEP-AS1, DNPH1, DNTTIP1, DNTTIP2, DOC2A, DOC2B, DOCK1, DOCK10, DOCK11, DOCK2, DOCK4, DOCK5, DOCK6,
DOCK7, DOCK7-DT, DOCK8, DOCK9, DOHH, DOK1, DOK2, DOK3, DOK4, DOK6, DOK7, DOLK, DOLPP1, DONSON, DOP1A, DOP1B, DORIP1, DOT1L, DPAGT1, DPCD, DPEP1, DPF1, DPF2, DPF3, DPH1,
DPH2, DPH3, DPH5, DPH5-DT, DPH6, DPH6-DT, DPH7, DPM1, DPM2, DPM3, DPP10, DPP3, DPP4, DPP6, DPP7, DPP8, DPP9, DPPA4, DPY19L1, DPY19L2, DPY19L2P1, DPY19L2P2, DPY19L2P3, DPY19L3, DPY19L3-DT,
DPY19L4, DPY30, DPYD, DPYD-AS2, DPYS, DPYSL2, DPYSL3, DPYSL4, DPYSL5, DQX1, DR1, DRAM1, DRAM2, DRAP1, DRAXIN, DRC10, DRC11L, DRC12, DRC2, DRC3, DRC4, DRC5, DRC7, DRC8, DRC9,
DRD1, DRD2, DRD3, DRG1, DRG2, DRGX, DROSHA, DSC2, DSCAM, DSCAML1, DSCC1, DSCR4, DSCR8, DSCR9, DSE, DSEL, DSEL-AS1, DSG1-AS1, DSG2, DSN1, DSP, DSP-AS1, DST, DSTN, DSTYK,
DTD1, DTD2, DTHD1, DTL, DTNA, DTNB, DTNBP1, DTWD1, DTWD2, DTX1, DTX3, DTX3L, DTX4, DTYMK, DUBR, DUOX1, DUS1L, DUS2, DUS3L, DUS4L, DUSP1, DUSP10, DUSP11, DUSP12, DUSP13B,
DUSP14, DUSP15, DUSP16, DUSP18, DUSP19, DUSP2, DUSP22, DUSP23, DUSP26, DUSP28, DUSP3, DUSP4, DUSP5, DUSP6, DUSP7, DUSP8, DUSP9, DUT, DUT-AS1, DUX4L17, DUX4L18, DUX4L37, DVL1, DVL2, DVL3,
DXO, DYM, DYNC1H1, DYNC1I2, DYNC1LI1, DYNC1LI2, DYNC1LI2-DT, DYNC2H1, DYNC2I1, DYNC2I2, DYNC2LI1, DYNLL1, DYNLL2, DYNLL2-DT, DYNLRB1, DYNLRB2, DYNLT1, DYNLT2, DYNLT2B, DYNLT3, DYNLT4, DYRK1A, DYRK1B, DYRK2, DYRK3,
DYRK3-AS1, DYRK4, DYSF, DZANK1, DZIP1, DZIP1L, DZIP3, E2F1, E2F2, E2F3, E2F4, E2F5, E2F6, E2F7, E2F8, E4F1, EAF1, EAF2, EAPP, EARS2, EBAG9, EBF1, EBF2, EBF4, EBLN3P,
EBNA1BP2, EBP, EBPL, ECD, ECE1, ECE2, ECEL1, ECH1, ECHDC1, ECHDC2, ECHDC3, ECHS1, ECI1, ECI2, ECI2-DT, ECM1, ECM2, ECPAS, ECSCR, ECSIT, ECT2, EDA2R, EDAR, EDARADD, EDC3,
EDC4, EDDM13, EDEM1, EDEM2, EDEM3, EDF1, EDIL3, EDIL3-DT, EDN1, EDRF1, EDRF1-DT, EEA1, EED, EEDP1, EEF1A1, EEF1A1P23, EEF1A1P45, EEF1A2, EEF1AKMT1, EEF1AKMT2, EEF1AKMT3, EEF1B2, EEF1D, EEF1E1, EEF1G,
EEF2, EEF2K, EEF2KMT, EEFSEC, EEIG1, EEIG2, EEPD1, EFCAB11, EFCAB12, EFCAB13, EFCAB14, EFCAB5, EFCAB6, EFCAB6-DT, EFCAB7, EFEMP1, EFEMP2, EFHB, EFHC1, EFHD1, EFHD2, EFL1, EFNA1, EFNA2, EFNA3,
EFNA4, EFNA4-EFNA3, EFNA5, EFNB1, EFNB2, EFNB3, EFR3A, EFR3B, EFS, EFTUD2, EGFL7, EGFLAM-AS4, EGFLAM-AS5, EGFR, EGFR-AS1, EGLN1, EGLN2, EGLN3, EGOT, EGR1, EGR3, EGR4, EHBP1, EHBP1L1, EHD1,
EHD2, EHD3, EHD4, EHF, EHHADH, EHMT1, EHMT2, EHMT2-AS1, EI24, EID1, EID2, EID2B, EID3, EIF1, EIF1AD, EIF1AX, EIF1AY, EIF1B, EIF1P4, EIF2A, EIF2AK1, EIF2AK2, EIF2AK3, EIF2AK3-DT, EIF2AK4,
EIF2B1, EIF2B2, EIF2B3, EIF2B4, EIF2B5, EIF2D, EIF2S1, EIF2S2, EIF2S3, EIF3A, EIF3B, EIF3D, EIF3E, EIF3EP2, EIF3F, EIF3G, EIF3H, EIF3I, EIF3J, EIF3J-DT, EIF3K, EIF3L, EIF3M, EIF4A1, EIF4A2,
EIF4A2P4, EIF4A3, EIF4B, EIF4E, EIF4E1B, EIF4E2, EIF4E3, EIF4EBP1, EIF4EBP2, EIF4EBP3, EIF4ENIF1, EIF4G1, EIF4G2, EIF4G3, EIF4H, EIF5, EIF5A, EIF5A2, EIF5B, EIF6, EIPR1, ELAC1, ELAC2, ELANE, ELAPOR1,
ELAPOR2, ELAVL1, ELAVL2, ELAVL3, ELAVL4, ELF1, ELF2, ELF3, ELF4, ELK1, ELK1P1, ELK3, ELK4, ELL, ELL2, ELL3, ELMO1, ELMO2, ELMO3, ELMOD1, ELMOD2, ELMOD3, ELN, ELN-AS1, ELOA,
ELOA-AS1, ELOA2, ELOA3D, ELOB, ELOC, ELOF1, ELOVL1, ELOVL2, ELOVL2-AS1, ELOVL3, ELOVL4, ELOVL5, ELOVL6, ELOVL7, ELP1, ELP2, ELP3, ELP4, ELP5, ELP6, EMBP1, EMC1, EMC1-AS1, EMC10, EMC2,
EMC3, EMC4, EMC6, EMC7, EMC8, EMC9, EMD, EME1, EME2, EMG1, EMG1-1, EMILIN1, EMILIN2, EML1, EML2, EML2-AS1, EML3, EML4, EML5, EML6, EMP1, EMP2, EMP3, EMSY, EMSY-DT,
EMX1, EMX2, EN2, EN2-DT, ENAH, ENAM, ENC1, ENDOD1, ENDOG, ENDOV, ENG, ENGASE, ENHO, ENKD1, ENKUR, ENO1, ENO1-AS1, ENO2, ENO3, ENO4, ENOPH1, ENOSF1, ENOX1, ENOX2, ENPEP,
ENPP1, ENPP2, ENPP3, ENPP4, ENSA, ENSG00000004866, ENSG00000063587, ENSG00000064489, ENSG00000100101, ENSG00000103472, ENSG00000105793, ENSG00000105889, ENSG00000106540, ENSG00000111671, ENSG00000111780, ENSG00000111850, ENSG00000112541, ENSG00000115239, ENSG00000116957, ENSG00000119660, ENSG00000119812, ENSG00000120341, ENSG00000120709, ENSG00000123009, ENSG00000124224,
ENSG00000124593, ENSG00000125514, ENSG00000126861, ENSG00000130703, ENSG00000132204, ENSG00000133961, ENSG00000137843, ENSG00000139323, ENSG00000140650, ENSG00000141858, ENSG00000141979, ENSG00000142539, ENSG00000144455, ENSG00000144785, ENSG00000145075, ENSG00000145391, ENSG00000145979, ENSG00000148362, ENSG00000149557, ENSG00000150526, ENSG00000151067, ENSG00000151327, ENSG00000151611, ENSG00000152926, ENSG00000154874

Factor: REST (RE1 silencing transcription factor)
